Set: phenylalanine
Species: Homo sapiens
Database: Harmonizome dataset Phosphosite Textmining Biological Term Annotations
Set type: biological term
Association: protein-biological term associations by occurrence of biological term in abstracts of publications describing phosphosite on protein
Measurement: association by text-mining

Genes (234):
ABL1, ACTN1, ADRB2, AFAP1, AGTR1, AKT1, ALK, ARHGAP33, ARHGEF7, ARRB1, BAD, BAIAP2, BCAR1, BCR, BDKRB2, BLVRA, BRIP1, CACNA1B, CALD1, CALM1, CBL, CCAR1, CCR5, CD19, CD22,
CD28, CDH5, CDK2, CDK9, CDKN1A, CEACAM1, CFTR, CHN2, CNGA1, CNGB1, CRK, CSF1R, CSF2RB, CSF3R, CSNK2A1, CSNK2A2, CTNNB1, CTNND1, CTTN, DAB1, DAG1, DDR2, DLG4, DNM1, DOK1,
DYRK1A, EGFR, EIF2AK3, EIF2S1, EPHA4, EPHB2, EPOR, ERBB2, ERBB3, ERBB4, ESR1, ESR2, ETV6, EZR, FBXO5, FER, FES, FGFR1, FGFR2, FGFR3, FHIT, FLOT1, FLOT2, FLT1, FLT3,
FLT4, FYB1, FYN, G3BP1, GAB1, GAB2, GATA1, GCH1, GHR, GIT1, GJA1, GLRB, GRB2, GRIN1, GRIN2A, GRIN2B, GRK2, GTF2I, HCK, HCN2, HCN4, HEXIM1, HSPA1A, ICAM1, IFNAR1,
IFNAR2, IFNGR1, IGF1R, IKBKB, IKBKG, IL2RB, IL4R, IL6ST, IL7R, INSR, IRS1, ITGB1, ITGB3, ITGB4, ITK, JAK1, JAK2, JAK3, JUN, KCNA2, KCNA3, KCNJ2, KCNJ3, KCNJ5, KDR,
KIT, L1CAM, LAT, LCK, LCP2, LEPR, LILRB2, LIMK2, LPXN, LY96, MAP2K1, MAPK1, MAPK11, MAPK14, MAPK3, MAPK8, MAPT, MARCKS, MERTK, MET, MPL, MPZ, MST1R, NCAM1, NEDD9,
NFE2L2, NFKBIA, NME2, NMT1, NOS3, NPHS1, NTRK1, NTRK2, OPRD1, OPRM1, PAG1, PAH, PCNA, PDGFRA, PDGFRB, PECAM1, PHB1, PIK3R1, PKM, PLCG1, PLCG2, PLD2, PPP1CC, PPP1R3B, PPP2CA,
PRKACA, PRKCD, PRKCI, PRKCQ, PRKD1, PRLR, PTEN, PTK2, PTK2B, PTPN1, PTPN11, PXN, RAD52, RAPGEF1, RASA1, REL, RET, RGS16, ROCK2, RPS6, RPS6KA4, RRAS, SCN1B, SH2D3C, SHC1,
SIRPA, SLC12A2, SLC12A4, SLC12A5, SNCA, SRC, SRCIN1, STAP2, STAT1, STAT2, STAT3, STAT5A, STAT5B, STAT6, STXBP4, STYK1, SYK, TEK, TH, TIE1, TIRAP, TLR8, TPH2, TRHR, TRIM21,
TRIM28, TRPC4, TRPV4, VAMP7, VAV1, VCP, VIL1, YWHAZ, ZAP70
